Structure: eye-antennal disc primordium
Species: Drosophila melanogaster
Database: Alliance of Genome Resources curated wild-type expression
Description: Primordium from which the eye-antennal disc develops.
Identifier: FBbt:00001652
Parent terms: is a imaginal disc primordium; part of embryonic antennal segment; part of late extended germ band embryo

Genes expressed here (7):
- ey (eyeless): (embryonic stage 15, RNA in situ) PMID:9892673; (embryonic stage 10, RNA in situ) PMID:10357938; 1 more
- heca (headcase): (embryonic stage 15, in situ reporter) PMID:8575315
- NetB (Netrin-B): (embryonic stage 14, immunohistochemistry) PMID:8780646
- Rx (Retinal Homeobox): (embryonic stage 10, RNA in situ) PMID:9177348; (embryonic stage 11, RNA in situ) PMID:9177348
- salm (spalt major): (embryonic stage 17, RNA in situ) PMID:16453821; (embryonic stage 16, RNA in situ) PMID:16453821
- Sp1 (Sp1): (embryonic stage 13, RNA in situ) PMID:20353601
- toy (twin of eyeless): (embryonic stage 15, immunohistochemistry) PMID:19484263
